GO term: regulation of membrane potential
Species: Candida dubliniensis CD36
Database: Gene Ontology annotations
Description: Any process that modulates the establishment or extent of a membrane potential, the electric potential existing across any membrane arising from charges in the membrane itself and from the charges present in the media on either side of the membrane.
Identifier: GO:0042391
Parent terms: is a regulation of biological quality
Aspect: biological process
Evidence codes: IEA electronic annotation

Genes annotated directly (1):
- CNH1 (Cnh1p): acts upstream of or within, IEA
